# Bipolar disorder family based enrichment of variants

Organism: Homo sapiens
Source: Enrichr library Enrichr Users Contributed Lists 2020
Set type: gene lists contributed by users
Resource: https://maayanlab.cloud/Enrichr

Genes (27):
- ACYP1 (acylphosphatase 1)
- CD101 (CD101 molecule)
- CDC26 (cell division cycle 26)
- COL20A1 (collagen type XX alpha 1 chain)
- DCAF10 (DDB1 and CUL4 associated factor 10)
- DNMBP (dynamin binding protein)
- DOCK5 (dedicator of cytokinesis 5)
- EFHC1 (EF-hand domain containing 1)
- FERMT2 (FERM domain containing kindlin 2)
- GRM1 (glutamate metabotropic receptor 1)
- IPCEF1 (interaction protein for cytohesin exchange factors 1)
- LRRC41 (leucine rich repeat containing 41)
- LRRC8B (leucine rich repeat containing 8 VRAC subunit B)
- NOTCH1 (notch receptor 1)
- PDIA2 (protein disulfide isomerase family A member 2)
- PILRB (paired immunoglobin like type 2 receptor beta)
- PVRIG (PVR related immunoglobulin domain containing)
- RIOK3 (RIO kinase 3)
- RNF125 (ring finger protein 125)
- SAMD11 (sterile alpha motif domain containing 11)
- SIT1 (signaling threshold regulating transmembrane adaptor 1)
- SLC4A3 (solute carrier family 4 member 3)
- SNX9 (sorting nexin 9)
- SPEN (spen family transcriptional repressor)
- TMEM260 (transmembrane protein 260)
- TNS2 (tensin 2)
- ZNF394 (zinc finger protein 394)
